Organism: Caenorhabditis elegans
Source: WormBase anatomy annotations

Genes expressed here (36):
- lag-2 (Protein lag-2): WBPaper00006450; WBPaper00038408
- pry-1 (Axin-like protein pry-1): uncertain, WBPaper00005278
- cwn-2 (Protein Wnt-2): WBPaper00028436
- egl-18 (Putative transcription factor egl-18): WBPaper00005609; WBPaper00006429
- let-765 (Protein strawberry notch homolog): WBPaper00036029
- ddb-1 (DNA damage-binding protein 1): WBPaper00028868
- syg-2 (Nephrin;Synaptogenesis protein syg-2): WBPaper00006489
- apx-1 (Anterior pharynx in excess protein 1;Delta-like protein;EGF-like domain-containing protein): WBPaper00006450
- ect-2 (Protein ECT2): WBPaper00026774
- hst-2 (Heparan sulfate 2-O-sulfotransferase hst-2): WBPaper00024916
- egl-17 (uncharacterized protein): WBPaper00005841; WBPaper00006348
- sel-8 (Protein lag-3): uncertain, WBPaper00004207
- eps-8 (SAM domain-containing protein;SH3 domain-containing protein): WBPaper00027626
- sur-2 (Mediator of RNA polymerase II transcription subunit 23): WBPaper00002286
- sel-2 (Putative neurobeachin homolog): WBPaper00028987 | uncertain, WBPaper00005281
- lin-25 (Protein lin-25): WBPaper00003330
- vang-1 (Vang-like protein): WBPaper00032129
- dab-1 (PID domain-containing protein): uncertain, WBPaper00006219
- egl-20 (Protein Wnt): WBPaper00028436
- smp-1 (Sema domain-containing protein;Semaphorin-1A): WBPaper00025240
- lin-36 (Protein lin-36): WBPaper00003632
- mir-84 (ncRNA): WBPaper00025025
- dsl-1 (Delta-like protein dsl-1): WBPaper00006450
- eor-1 (C2H2-type domain-containing protein;Zinc finger protein): WBPaper00005344
- lin-17 (Frizzled-4): WBPaper00002543
- alx-1 (Apoptosis-linked gene 2-interacting protein X 1): WBPaper00026869
- eor-2 (EOR-2): WBPaper00005344
- cdf-1 (Cation diffusion facilitator family protein 1;Zinc transporter 1): WBPaper00005255
- cki-2 (Cyclin-dependent kinase inhibitor domain-containing protein): WBPaper00034720
- mom-2 (Protein mom-2): WBPaper00028436
- ZK795.3 (Brix domain-containing protein ZK795.3): WBPaper00025169
- pig-1 (Maternal embryonic leucine zipper kinase): uncertain, WBPaper00027680
- plx-1 (Sema domain-containing protein): WBPaper00005257; WBPaper00025240
- dre-1 (F-box domain-containing protein;F-box protein dre-1): WBPaper00029151
- daf-12 (Nuclear hormone receptor HR3;Nuclear hormone receptor family member daf-12): WBPaper00004181
- gon-4 (GON-4-like protein): uncertain, WBPaper00004450

Structure: P6.ppp
post-embryonic cell of pedigree P6.ppp
Identifier: WBbt:0007260
Parent terms: is a post-embryonic cell
